Gene set: absent inguinal lymph nodes
Species: Mus musculus (genes given as human orthologs)
Database: Harmonizome dataset MPO Gene-Phenotype Associations
Description: absence of the lymph nodes normally located in the groin area (Mammalian Phenotype Ontology, MP_0009622)
Link: http://www.informatics.jax.org/searches/Phat.cgi?id=MP:0009622
Set type: phenotype
Association: gene-phenotype associations from phenotyping studies of knockout mice
Measurement: association by various assays depending on phenotype

Genes (10):
CXCL13, CXCR5, IKZF1, LTA, LTB, MAP3K14, NFKB1, NFKB2, TNF, TOX
